# primary ciliary dyskinesia 21

Organism: Mus musculus
Source: Rat Genome Database disease ontology annotations
Evidence codes: IAGP association of genotype and phenotype; ISO sequence orthology

A primary ciliary dyskinesia that is characterized by autosomal recessive inheritance with a missing Nexin link, infantile onset of chronic sinopulmonary infections, and has material basis in homozygous mutation in the DRC1 gene on chromosome 2p23.

Genes annotated directly (1):
- Drc1 (dynein regulatory complex subunit 1): IAGP from MouseDO; ISO from OMIM; ISO from ClinVar PMID:23354437

Identifier: DOID:0110596
Synonyms: CILD21; primary ciliary dyskinesia 21 without situs inversus
Parent terms: is a primary ciliary dyskinesia
